Rupatadine H1-Antihistamine Action
Rattus norvegicus, SMPDB, Enrichment Map gene sets

Identifier: SMP0060235
Note: members projected from human orthologs

Genes (7):
Gnaq, Gnb1, Hrh1, Itpr1, Nfkb1, Plcb1, Prkcb
